regulation of midbrain dopaminergic neuron differentiation
Bos taurus, Gene Ontology annotations

Any process that modulates the frequency, rate or extent of midbrain dopaminergic neuron differentiation.

Identifier: GO:1904956
Synonyms: regulation of DA neurogenesis from midbrain floor plate; regulation of mDA neuron differentiation; regulation of midbrain DA neurogenesis; regulation of midbrain dopaminergic neuron production
Parent terms: is a regulation of dopaminergic neuron differentiation
Regulates: regulates midbrain dopaminergic neuron differentiation
Aspect: biological process
Evidence codes: IEA electronic annotation

Genes annotated directly (1):
- A0AAF6ZDH4: involved in, IEA
